# hypoxanthine metabolic process

Organism: Homo sapiens
Source: Gene Ontology annotations
Aspect: biological process
Evidence codes: IBA biological aspect of ancestor; IEA electronic annotation; IMP mutant phenotype

The chemical reactions and pathways involving hypoxanthine, 6-hydroxy purine, an intermediate in the degradation of adenylate. Its ribonucleoside is known as inosine and its ribonucleotide as inosinate.

Genes annotated directly (1):
- HPRT1 (hypoxanthine phosphoribosyltransferase 1): involved in, IMP PMID:9824441; IBA; IEA

Further genes annotated to more specific terms (3):
ADA, PRPS1, XDH

Identifier: GO:0046100
Synonyms: hypoxanthine metabolism
Parent terms: is a purine nucleobase metabolic process
Child terms with annotated genes: hypoxanthine catabolic process (1); hypoxanthine biosynthetic process (3)
